CBC652 (AGAP4)
Homo sapiens, Harmonizome dataset NURSA Protein Complexes

Set type: protein complex
Association: protein-protein complex associations by identification of protein in complex recovered using IP-MS
Measurement: protein complex by immuno-precipitation followed by mass spectrometry

Genes (203):
ACTG1, ACTG2, ACTN4, AGAP1, AGAP3, AHSA1, AIMP2, ANK1, ANO2, API5, ARHGAP26, ARHGEF2, BABAM2, BLM, C4B, CCAR1, CCAR2, CCT2, CCT3, CCT4, CCT6A, CCT7, CCT8, CDC5L, CEP170,
CHD4, CHERP, CIAPIN1, CKAP5, CLASP1, CLASP2, CLIP2, CNOT1, CNOT11, COIL, COPZ1, CSF1R, DARS1, DCD, DDIT4, DDX17, DDX21, DDX3Y, DDX46, DDX47, DDX5, DDX52, DHX15, DIDO1, DNM2,
DSP, EEF1A1, EEF1E1, EIF2AK4, EIF2B2, EIF2B4, EIF4A2, EIF4A3, EIF4G1, ELOA, EPN2, EPRS1, FHL2, FKBP15, FNBP4, GALNTL6, GBP1, GLB1, GLRX3, GTF2I, GTF2IRD1, GTF2IRD2B, GTF3C1, HCFC1, HDAC1,
HDAC2, HELLS, HELZ2, HIRA, HNRNPF, HNRNPK, HNRNPM, HSP90AA1, HSP90AB1, HSP90B1, HSPA1B, HSPA1L, HSPA2, HSPA5, HSPA6, HSPA8, HSPB1, HSPD1, IARS1, IGFBP3, IKBKB, IKBKG, IMPACT, INTS1, IPO5,
IQGAP1, KARS1, KCTD3, KHDRBS1, KIF22, KIF23, KIF2C, KPNA1, KPNB1, LARS1, LDB2, LMNA, MAD1L1, MARS1, MATR3, MEF2D, MKI67, MRPS28, MSH6, MYBBP1A, NACC1, NADK2, NAT10, NLRC3, NMNAT1,
NOLC1, NOP58, NPM1, NUMA1, NUP153, PARP1, PCBP2, PCBP3, PCYT1A, PCYT1B, PFKM, PKM, PLCH1, PLIN3, POLDIP3, POLR1A, POLR1B, POLR1C, POLR1G, PPP1R10, PRC1, PRDX6, PRPF40A, PTBP1, PTPN7,
PUF60, QARS, RACGAP1, RANGAP1, RARS1, RAVER1, RBBP5, RBM15, RBM25, RFC1, RFC2, RFC3, RFC4, RFC5, RIF1, RPRD2, RUVBL1, SCAF8, SEPTIN2, SF3A1, SF3B2, SMARCA4, SMARCA5, SMARCB1, SMARCC2,
SMC1A, SMC3, SMC4, SNRNP200, SPTBN1, TANC1, TAPBP, TARDBP, TCOF1, TK1, TOP1, TOP2A, TOP2B, TPX2, TRIM28, TUBA1C, TUBA3E, TUBB, TUBB2A, TUBB4B, TUBB6, TUBB7P, U2AF1, UBA52, WDR5,
XPO1, XRCC6, YWHAE
